GO0031904 endosome lumen
Homo sapiens, miEAA, miRWalk GO mature

microRNAs (6):
- hsa-miR-181a-5p
- hsa-miR-335-5p
- hsa-miR-195-5p
- hsa-miR-375-3p
- hsa-miR-16-5p
- hsa-miR-135a-5p
